# ZNF776 (zinc finger protein 776)

Organism: Homo sapiens
Source: ChEA3, Enrichr query co-occurrence library
Content: the 300 genes that most often appear with the factor in gene lists submitted for enrichment analysis

Co-occurring genes (299):
NCOA3, EGR1, ZNF551, LCOR, FEM1C, ZNF134, ZNF91, ZNF107, ZNF845, ZNF260, ZNF417, PDPK1, EFNA2, ZNF587, ZNF594, CHD6, ZNF292, ZNF431, ZNF136, ZNF253, ZNF772, POLR1B, PRKCSH, MELTF, GNPDA1,
ZNF586, ZNF304, TET2, ZNF548, ZNF529, CELSR1, ZNF615, ZNF493, ZNF264, PIGU, DYRK1A, ZNF567, PXDN, ZNF84, BRWD1, ADNP, NFAT5, CTDSP2, ZNF329, ZNF345, NUFIP2, ZNF420, ZNF45, ZNF616, ZNF320,
LRIG1, RBAK, ZIK1, ZNF614, CHD9, MDM4, TRIM33, HOOK2, ZFP14, ZNF184, ZNF256, SRCAP, ZNF451, POU2F1, ZNF254, ZNF708, NPAT, BCLAF1, ZNF701, ZNF83, BHLHE40, ZNF773, ARHGAP42, ZNF440, ATOSA,
HNRNPU, CREBZF, ZNF160, ZNF468, PGM2L1, ZNF33A, ZNF780B, SLC39A10, ZNF765, PTBP2, HOOK1, FZD9, ZNF227, ZNF814, ZNF680, GDF15, ZNF274, INO80D, ZNF606, ZNF211, ATRX, ZNF791, ZNF267, ARID4B, ARID2,
ZNF92, DHX15, KMT2E, FAM13B, ZNF544, SORT1, PCF11, TNRC6B, ABCB1, ZNF302, MYSM1, PPP1R9A, BPTF, KLHL24, ZNF416, N4BP2, RSBN1, AURKB, MBTD1, ZNF678, ZNF43, COLEC11, MTF2, ATF7IP, APC,
ZNF226, ZNF721, PHF3, CHD2, ZFP30, ZNF766, ZKSCAN1, PBX1, BAZ2B, POLR1G, PKN1, ARID4A, KBTBD7, KMT2A, TP53INP1, ZNF507, CREB1, EPC2, AKAP9, PHIP, YOD1, VPS13C, ZNF649, ZNF117, ZNF273,
NFIB, NLRP6, KLHL28, ZNF566, ZNF543, CREBRF, CHEK2, DMTF1, DENND5B, CPEB4, ARRDC3, ZNF234, ZNF552, ZNF470, ZNF644, HYCC2, SLC12A6, SP4, ZNF14, ZNF569, MAP3K1, ZKSCAN8, ZNF611, ZBTB44, HHAT,
SRSF6, SMG1, ZNF829, ZNF549, ZNF426, ZNF195, ZNF850, HIPK3, REV3L, TOB1, ATAD2B, RESF1, ZNF419, ZMYM2, RANBP2, TAOK1, WSB1, HIF1A, DDX17, TCF7L2, ZNF12, ZNF550, PRNP, DIDO1, ZFP90,
SESN3, POPDC1, FOS, SLC38A2, VPS13A, OGA, ZNF17, BMPR2, RB1CC1, VCPIP1, MLF2, SIRT1, TSPYL4, PGF, PDE4D, SATB1, ZEB1, CEP350, RBM12B, STK38L, RFX7, ZNF655, ZNF441, ZNF875, SLC38A1,
CFLAR, KLF3, ARID5B, LMO7, CBX5, PREPL, ZNF331, ZNF480, ZNF281, ZNF813, PHC3, CHD7, SOX4, NIPBL, ZNF268, ZNF100, ZNF587B, UBN2, TNKS, PMAIP1, ZNF530, ZNF283, KLF12, NCOA2, FAM117B,
TTC14, HOOK3, BRWD3, GCC2, PIK3R1, LPP, ZNF675, ZNF28, ZNF844, CISD2, SMARCAD1, IGF1R, OTUD4, XRN1, ZBTB24, RICTOR, KAT2B, ZNF780A, ZNF121, ZNF33B, ZNF510, ZNF248, ZNF527, BTG2, EPRS1,
RBL2, DDX6, EPM2AIP1, ANK3, FOXN3, PPM1A, TNPO1, PRP4K, AKAP11, TSC22D1, ZNF10, ZNF430, MGAT4A, CCNT2, ZBTB10, ANKRD50, UTRN, NUP153, BBX, SMAD4, ZNF608, ZNF266, SERPINB8, TXNIP
